Organism: Homo sapiens
Source: Harmonizome dataset HMDB Metabolites of Enzymes
Set type: metabolite
Association: protein-metabolite associations by manual literature curation
Measurement: association by literature curation

Genes (44):
B3GALT4, B3GALT5, B3GNT5, B4GALNT1, CD1A, CD1B, CD1C, CD1D, CD1E, CPTP, GBA2, GBGT1, GLTP, GLTPD2, GM2A, GPAA1, LBP, NEU3, NPC2, PIGA, PIGB, PIGC, PIGF, PIGG, PIGH,
PIGK, PIGL, PIGM, PIGN, PIGO, PIGP, PIGQ, PIGS, PIGT, PIGU, PIGV, PIGW, PIGX, PIGY, PIGZ, PLEKHA8, PLEKHA8P1, ST3GAL5, ST8SIA1

Gene list: Ganglioside GM2 (d18:0/14:0)
Link: http://www.hmdb.ca/metabolites/HMDB11895
